16597596-TableS3-4
Homo sapiens, Harmonizome dataset GeneSigDB Published Gene Signatures

Study: PMID:16597596
Link: http://genesigdb.org/genesigdb/signaturedetail.jsp?signatureId=16597596-TableS3-4
Set type: PubMedID
Association: gene-PubMedID associations by PubMedID of publication reporting gene signature
Measurement: association by data aggregation

Genes (47):
- ACYP1 (acylphosphatase 1)
- AFF1 (ALF transcription elongation factor 1)
- CCL23 (C-C motif chemokine ligand 23)
- CCT5 (chaperonin containing TCP1 subunit 5)
- CD34 (CD34 molecule)
- CDK4 (cyclin dependent kinase 4)
- CPOX (coproporphyrinogen oxidase)
- CRLF3 (cytokine receptor like factor 3)
- DDOST (dolichyl-diphosphooligosaccharide--protein glycosyltransferase non-catalytic subunit)
- DNAJC9 (DnaJ heat shock protein family (Hsp40) member C9)
- E2F3 (E2F transcription factor 3)
- ELF2 (E74 like ETS transcription factor 2)
- EXOSC8 (exosome component 8)
- FARSA (phenylalanyl-tRNA synthetase subunit alpha)
- GSTM5 (glutathione S-transferase mu 5)
- GTF2H1 (general transcription factor IIH subunit 1)
- HOXA10 (homeobox A10)
- HOXB2 (homeobox B2)
- HPGD (15-hydroxyprostaglandin dehydrogenase)
- HPGDS (hematopoietic prostaglandin D synthase)
- LEPROT (leptin receptor overlapping transcript)
- NASP (nuclear autoantigenic sperm protein)
- NME1 (NME/NM23 nucleoside diphosphate kinase 1)
- ODC1 (ornithine decarboxylase 1)
- PARP1 (poly(ADP-ribose) polymerase 1)
- PBX3 (PBX homeobox 3)
- PCNA (proliferating cell nuclear antigen)
- PNN (pinin, desmosome associated protein)
- PPM1A (protein phosphatase, Mg2+/Mn2+ dependent 1A)
- PPP1CA (protein phosphatase 1 catalytic subunit alpha)
- PTPRCAP (protein tyrosine phosphatase receptor type C associated protein)
- PUM1 (pumilio RNA binding family member 1)
- RHAG (Rh associated glycoprotein)
- RPL28 (ribosomal protein L28)
- RPP40 (ribonuclease P/MRP subunit p40)
- RRP1B (ribosomal RNA processing 1B)
- RSRC2 (arginine and serine rich coiled-coil 2)
- RUNX1T1 (RUNX1 partner transcriptional co-repressor 1)
- RYBP (RING1 and YY1 binding protein)
- SEPHS1 (selenophosphate synthetase 1)
- SERINC1 (serine incorporator 1)
- SERPINB6 (serpin family B member 6)
- SNU13 (small nuclear ribonucleoprotein 13)
- SPEN (spen family transcriptional repressor)
- STMN1 (stathmin 1)
- UNG (uracil DNA glycosylase)
- USP12 (ubiquitin specific peptidase 12)
